# termination of RNA polymerase II transcription

Organism: Candida parapsilosis CDC317
Source: Gene Ontology annotations
Aspect: biological process
Evidence codes: IEA electronic annotation

A transcription termination process that completes the production of a primary RNA polymerase II transcript.

Genes annotated directly (2):
- CPAR2_209890 (uncharacterized protein): acts upstream of or within, IEA
- RPO21 (DNA-directed RNA polymerase II subunit RPB1): acts upstream of or within, IEA

Further genes annotated to more specific terms (2):
- CPAR2_400650 (exosome non-catalytic core subunit)
- CPAR2_700760 (exosome catalytic subunit)

Identifier: GO:0006369
Synonyms: RNA 3'-end formation by RNA polymerase II; RNA polymerase II transcription termination; transcription termination from Pol II promoter; transcription termination from RNA polymerase II promoter
Parent terms: is a DNA-templated transcription termination; part of transcription by RNA polymerase II
Child terms with annotated genes: termination of RNA polymerase II transcription, exosome-dependent (2)
